Organism: Rattus norvegicus
Source: Rat Genome Database disease ontology annotations
Evidence codes: ISO sequence orthology; ISS sequence or structural similarity

Genes annotated directly (1):
- Arsk (arylsulfatase family, member K): ISO from OMIM; ISO from ClinVar PMID:34916232; ISS from MouseDO

Disease: mucopolysaccharidosis X
A mucopolysaccharidos characterized by childhood-onset disorder associated with disproportionate short-trunk short stature and skeletal, cardiac, and ophthalmologic abnormalities that has material basis in homozygous or compound heterozygous mutation in the ARSK gene, which encodes arylsulfatase K, on chromosome 5q15.
Identifier: DOID:0061128
Synonyms: ARSK deficiency; ARSK-RELATED CONDITION; arylsulfatase K deficiency; MPS10; MSP type X; mucopolysaccharidosis due to ARSK deficiency
Parent terms: is a mucopolysaccharidosis
